# PMC2724271__F4

Organism: Homo sapiens
Source: Harmonizome dataset PFOCR Pathway Figure Associations 2024
Set type: pathway
Association: protein-pathway associations extracted from figures in published literature
Measurement: association by literature curation

Metabolic map of HIF-target genes (Pathway Figure Optical Character Recognition, )

Genes (74):
ABCF2, ALDH4A1, ALDOA, ALDOC, ANXA1, ARHGEF1, BNIP3, BTAF1, CAD, CCNG2, CD99, CP, CTSD, CUL2, CXCR4, CYCS, EN1, ENO1, FAM162A, FECH, FH, GAPDH, GAST, GPI, GYS1,
HK1, HK2, IDE, IGF2, IGFBP2, IGFBP3, ISCU, ITGB2, KPNB1, KRT19, LDHA, MIF, MMP2, MRPL4, MRPS12, NF2, NPAT, NPM1, NR3C1, P4HA1, P4HA2, PDGFA, PFKFB3, PFKL, PGAM1,
PGK1, PLAUR, PLD2, PPME1, PSMD4, PTGS2, RANGAP1, RARA, RBPJ, SERPINE1, SLC16A10, SLC25A28, TAOK2, TERT, TF, TFRC, TGFB3, TGM2, TMEM70, TPI1, VDAC1, VEGFA, VIM, XPO1

Study: PMC2724271
Link: https://pfocr.wikipathways.org/figures/PMC2724271__F4.html
